Compound: PD229088
Species: Homo sapiens
Database: Probes & Drugs

Targets (5):
- KMT2A (lysine methyltransferase 2A): biochemical pActivity 4.85
- RORC (RAR related orphan receptor C): biochemical pActivity 5.75
- MEN1 (menin 1): biochemical pActivity 4.85
- BLA(TEM-2): cellular pActivity 5.39
- TLR9 (toll like receptor 9): cellular pActivity 5.26
